GO term: negative regulation of behavioral fear response
Species: Rattus norvegicus
Database: Gene Ontology annotations
Description: Any process that stops, prevents or reduces the frequency, rate or extent of behavioral fear response.
Identifier: GO:2000986
Synonyms: negative regulation of behavioural fear response
Parent terms: is a negative regulation of defense response; is a negative regulation of behavior; is a negative regulation of fear response; is a regulation of behavioral fear response
Regulates: negatively regulates behavioral fear response
Aspect: biological process
Evidence codes: IMP mutant phenotype; ISO sequence orthology

Genes annotated directly (3):
- Cck (cholecystokinin): involved in, IMP PMID:12450740
- Drd1 (dopamine receptor D1): involved in, ISO
- Nr3c1 (nuclear receptor subfamily 3, group C, member 1): involved in, IMP PMID:31329100
